Acyl-CoA dehydrogenase, conserved site
Homo sapiens, Harmonizome dataset InterPro Predicted Protein Domain Annotations

Link: https://www.ebi.ac.uk/interpro/entry/IPR006089
Set type: protein domain
Association: protein-protein domain associations by sequence similarity to domain signatures
Measurement: association by computational motif search

Genes (9):
ACAD8 IVD ACAD9 ACADS GCDH ACADL ACADVL ACADM ACADSB
